O-acetylhomoserine sulfhydrylase activity
Candida tropicalis MYA-3404, Gene Ontology annotations

Catalysis of the reaction: O-acetyl-L-homoserine + hydrogen sulfide = homocysteine + acetate.

Identifier: GO:0051009
Synonyms: homocysteine synthase
Parent terms: is a O-acetylhomoserine aminocarboxypropyltransferase activity; is a carbon-oxygen lyase activity
Aspect: molecular function
Evidence codes: IEA electronic annotation

Genes annotated directly (1):
- MET15 (bifunctional cysteine synthase/O-acetylhomoserine aminocarboxypropyltransferase): enables, IEA
